# heart development

Organism: Canis lupus familiaris
Source: Gene Ontology annotations
Aspect: biological process
Evidence codes: IBA biological aspect of ancestor; IEA electronic annotation; ISS sequence or structural similarity

The process whose specific outcome is the progression of the heart over time, from its formation to the mature structure. The heart is a hollow, muscular organ, which, by contracting rhythmically, keeps up the circulation of the blood.

Genes annotated directly (3):
- GJA1 (gap junction protein alpha 1): involved in, IEA; IBA
- PDGFB (platelet derived growth factor subunit B): involved in, ISS
- PTEN (phosphatase and tensin homolog): involved in, ISS

Genes annotated directly: involved in, IEA (52):
- ACVRL1 (activin A receptor like type 1)
- APELA (apelin receptor early endogenous ligand)
- ATF2 (activating transcription factor 2)
- BCOR (BCL6 corepressor)
- BORCS8 (BLOC-1 related complex subunit 8)
- CITED2 (Cbp/p300 interacting transactivator with Glu/Asp rich carboxy-terminal domain 2)
- COL3A1 (collagen type III alpha 1 chain)
- DAW1 (dynein assembly factor with WD repeats 1)
- DZIP1 (DAZ interacting zinc finger protein 1)
- ECE1 (endothelin converting enzyme 1)
- ECE2 (endothelin converting enzyme 2)
- EDNRA (endothelin receptor type A)
- FBN1 (fibrillin 1)
- FLRT3 (fibronectin leucine rich transmembrane protein 3)
- FOXC2 (forkhead box C2)
- FOXF1 (forkhead box F1)
- FOXL1 (forkhead box L1)
- GATA4 (GATA binding protein 4)
- GATA5 (GATA binding protein 5)
- HSPB7 (heat shock protein family B (small) member 7)
- HTR2B (5-hydroxytryptamine receptor 2B)
- IFT122 (intraflagellar transport 122)
- KCNQ1 (potassium voltage-gated channel subfamily Q member 1)
- LOC609557
- MEF2A (myocyte enhancer factor 2A)
- MYOCD (myocardin)
- NIPBL (NIPBL cohesin loading factor)
- NKX3-1 (NK3 homeobox 1)
- NOTCH1 (notch receptor 1)
- NTRK3 (neurotrophic receptor tyrosine kinase 3)
- PCSK5 (proprotein convertase subtilisin/kexin type 5)
- PDLIM3 (PDZ and LIM domain 3)
- PDLIM4 (PDZ and LIM domain 4)
- PDLIM5 (PDZ and LIM domain 5)
- PKD2 (polycystin 2, transient receptor potential cation channel)
- POU4F1 (POU class 4 homeobox 1)
- POU4F2 (POU class 4 homeobox 2)
- PRICKLE1 (prickle planar cell polarity protein 1)
- RIPPLY3 (ripply transcriptional repressor 3)
- SALL1 (spalt like transcription factor 1)
- SH3PXD2B (SH3 and PX domains 2B)
- SMG9 (SMG9 nonsense mediated mRNA decay factor)
- SMYD4 (SET and MYND domain containing 4)
- SOX4 (SRY-box transcription factor 4)
- STRA6 (signaling receptor and transporter of retinol STRA6)
- TBX5 (T-box transcription factor 5)
- TGFBR1 (transforming growth factor beta receptor 1)
- TH (tyrosine hydroxylase)
- TRAF3IP2 (TRAF3 interacting protein 2)
- WNK1 (WNK lysine deficient protein kinase 1)
- WNT3A (Wnt family member 3A)
- WT1 (WT1 transcription factor)

Genes annotated directly: involved in, IBA (7):
- SMYD1 (SET and MYND domain containing 1)
- ASB2 (ankyrin repeat and SOCS box containing 2)
- TGFB3 (transforming growth factor beta 3)
- SMYD2 (SET and MYND domain containing 2)
- NEK8 (NIMA related kinase 8)
- BMP7 (bone morphogenetic protein 7)
- SMYD3 (SET and MYND domain containing 3)

Genes annotated directly: involved in, IBA; IEA (34):
A0A8I3PLU2, A0A8I3QB47, ACVR1, ADAP2, CACYBP, CCM2, DBN1, DNAAF4, FN1, GJA5, HAND1, HAND2, HEG1, KDM6A, KDM6B, LDB3, MEF2B, MYL2, PDLIM1, PDLIM2, PKP2, POPDC1, POPDC2, POPDC3, SOX17,
SOX9, TAB2, TGFB1, TGFB2, TGFBR2, UTY, ZDHHC16, ZFPM1, ZFPM2

Further genes annotated to more specific terms (122):
MAML1, IHH, ANKRD1, MMP21, MTOR, S1PR1, LOC609612, DSG2, SFRP2, MYLK2, NRAP, FHL2, TNNC1, GATA6, TNNT2, ADGRG6, DVL1, MYL7, SHOX2, MESP2, ILK, PLXNA4, SGCG, MYLK3, TNFRSF1B,
ISL1, PDGFRB, MRPL17, HEYL, CRIPTO, MED1, SMO, FOXH1, BMP10, RBM20, ADAMTS5, NEB, NEBL, MYH7, SMAD6, NRP2, PLEC, TCAP, WNT11, SRF, MEF2D, LRRC10, EMILIN1, ALPK2, PLXND1,
CHRD, HAS2, SGCZ, TWIST1, NOG, DIPK2A, PROX1, CCM2L, TGFBR3, BMPR1A, BMP4, NPHP3, TBXT, DLL4, HEY2, FGF8, DVL2, TBX2, ALPK3, DSP, NPY2R, JAG1, DNAAF1, GREM1, TBX20,
NPY1R, DAND5, EDN1, SIK1, GSK3A, ELN, SMAD7, GATA3, LOC111092907, MESP1, SGCD, MYBPC3, DCHS2, EPHB4, NPY5R, NOTCH2, SEMA3C, NDUFV2, CSRP3, ID2, CTNNB1, FLRT2, WNT5A, BMPR2, SOX11,
TBX19, TTN, ACTN2, LEMD2, FHOD3, SLIT3, RYR1, CCDC40, CHD7, MYH11, TIE1, ENG, SPRED1, CER1, ADAMTS19, NKX2-6, DNAAF19, IRX3, MYL3, PDGFRA, SNAI1, SMAD4

Identifier: GO:0007507
Parent terms: is a animal organ development; part of circulatory system development
Child terms with annotated genes: heart morphogenesis (109); endocardium development (4); heart valve development (34); endocardial cushion development (22); cardiac chamber development (68); adult heart development (5); embryonic heart tube development (28); cardiocyte differentiation (51); atrioventricular canal development (6); cardiac muscle tissue development (73); pericardium development (8); heart growth (6); cell migration involved in heart development (8); coronary vasculature development (9); determination of heart left/right asymmetry (23); cardiac jelly development (1)
